tryptophan synthase activity
Aspergillus nidulans FGSC A4, Gene Ontology annotations

Catalysis of the reaction: L-serine + (1S,2R)-1-C-(indol-3-yl)glycerol 3-phosphate = L-tryptophan + glyceraldehyde 3-phosphate + H2O.

Identifier: GO:0004834
Parent terms: is a hydro-lyase activity
Aspect: molecular function
Evidence codes: IBA biological aspect of ancestor; IEA electronic annotation; IGI genetic interaction; IMP mutant phenotype

Genes annotated directly (2):
- ANIA_05444 (tryptophan synthase): contributes to, IBA | enables, IEA
- trpB (tryptophan synthase TRP5): enables, IGI with SGD:S000002994 PMID:10905354; IMP PMID:10905354; IEA
